# TFAP2C (transcription factor AP-2 gamma) (part 4 of 5)

Organism: Homo sapiens
Source: TFLink, small- and large-scale evidence

Targets, continued:
GOLGA1, SBNO1, TARS1, SLC25A36, FIRRM, PTGIS, NUDT5, DCTN2, S1PR2, STXBP3, CHKB-CPT1B, LTO1, NCDN, PCSK1, ACAP1, SUSD3, DENND6A, TAF6L, CHEK1, FAM221B, ASS1, PUF60, MORN1, ZNF174, ABCC3,
NECAB1, TRMT61A, N4BP2, NRBP2, HCFC2, SHISA6, NADK2, UTP14A, PSMD4, MMS22L, OGG1, C19orf73, ACSM1, TMEFF2, ATXN2L, ZNF530, SMURF2, BORCS8, ITIH6, P3R3URF, FGFR3, SSBP1, CCDC91, RNF185, DPM3,
PDLIM3, MIF, MAGI1, HMCN2, WIPI2, LDLRAP1, ENTREP2, NUDCD1, TMEM179, ARHGEF11, NEK5, GPD1L, LTB4R, KIAA0040, ADAMTS6, UBXN10, POMT1, COA3, APC, ESRP2, CD72, SLC30A1, CHADL, KLHDC3, CLIC4,
MB, LY86, RNF208, DTNB, SNCAIP, ANKRD36, NEDD4L, SPOUT1, NPEPL1, TUBB8, LIG3, USP53, TH, KRT19, TMEM97, ENTPD8, SUCLA2, ATXN7L3, PAGR1, COL21A1, DCAF5, CCDC140, FAM174B, PPIL6, VGLL4,
FIZ1, LMBR1L, NEGR1, ERC2, CELA3A, LYL1, GAB3, CACNG8, CDX2, LTN1, SNRPG, EDRF1, PDGFRB, MAPK12, AK5, ZBTB12, MED20, CCHCR1, DMWD, NRCAM, TGFBR3, VCAN, TRGJ1, ZC3H10, NEUROD4,
ASF1B, FAM78A, HECW2, MXRA5, JAM3, ATP6V0A1, FBXO43, UBE2M, ITGAV, FMNL3, FXYD6, GUCY1B1, RUNDC3B, CTNND1, CTDSPL, MEGF9, PPP6R3, UST, RGCC, PTPN13, GSTK1, MRPS12, CGB3, KCNK17, CDNF,
KEL, HTRA2, RMC1, CCDC40, SLC71A1, SACS, SCGB1D1, TROAP, CSK, ALDH1L2, FRK, HAVCR1, TEPSIN, TAAR5, KIF15, SHISA4, MSX1, WRN, RBM4B, ORC5, EFTUD2, PPFIA2, ZNF572, EYA2, MTHFD2L,
USP16, SELENOT, EHMT2, FIP1L1, C10orf90, CLTA, UBFD1, MAP2K2, VPS33A, TIMM44, CYBRD1, MTMR11, STK11IP, ZNRF2, JADE3, BLTP1, LPCAT2, ARSF, RNF181, HNRNPA0, SOD1, SYDE2, PLCG2, PITPNB, SHFL,
POFUT4, SCAI, ADAMTS17, SDR16C5, GMPS, CA12, CHAT, TXNDC11, STAM2, MRPL46, PIGC, RNF222, DHX16, RMDN1, HOXC12, CMC2, ZNF578, PITPNM1, NICOL1, CLASP2, SLC12A2, THOC1, NDUFC1, AIMP2, TTC34,
LRIG3, B3GALT6, POLR1F, OGFOD2, LHX4, VASN, MT1M, NDUFA12, DSCR8, SLC25A20, IGLJ4, ZNF444, ARID1B, ZNF623, PCDHB6, CASK, PFN1, PSD4, SLC16A6, ULBP2, NOG, RGL4, RAP1GAP, PDZD9, TTR,
RTP3, MEOX1, ZKSCAN1, CBX4, PARD3, SFXN3, JKAMP, CYTH3, CMTR2, STARD4, CCNE2, GNLY, UPP1, PANK4, IL2RB, ABLIM2, ARPIN, NUDT6, INO80D, GFI1, RHOV, LIN7C, ARHGAP22, IGSF11, IFT172,
DNALI1, SLC2A4, ARHGAP33, QRSL1, ELOA3DP, BTK, LRIG1, RPL35A, TYW1B, ALDH6A1, DDB2, TMEM38A, NECTIN3, CFL2, SIRT3, WEE1, CDK3, FABP6, PCP4, DBR1, SNTN, SGK1, SPTBN4, RXRA, ABCG4,
KAT8, RNF213, CIC, ARHGAP20, RNF43, LIMA1, TRBV13, ODF2L, FGF20, ZNF41, ETFB, EGR3, RPRML, H1-10, DNAH14, ARL5A, TMEM100, ODAD3, RAB3GAP1, SCYGR8, MRPL36, HACD2, HSPD1, MYO5B, MCM5,
PDXP, CTLA4, RPS15A, WDR24, TP53TG5, LSMEM1, BPNT2, ATP9A, ZFC3H1, WDR38, KIAA1191, RNF135, SARM1, MACROH2A1, PLOD2, CTSC, GABRA1, TMEM198, ZNF843, CYTL1, KRTAP10-8, MISP, STXBP1, PPP1R27, CARMIL1,
SPIN2B, WNT1, MAGEA4, CSF1R, UBE2L6, KLHL12, TMEM82, TPM1, ZNF528, CST3, CD4, GDPD3, KLF5, LGI3, LPL, LAPTM4B, EGR2, GOSR2, COX8A, NFXL1, MELK, USP44, UQCC2, BBS10, SPIRE2,
METTL22, SEC13, UCK1, LRRC61, TGM7, LSM7, HOXA13, AMFR, C1GALT1C1L, MGAT2, IDE, RB1, DNASE2, FAM131B, KLF16, B4GALT6, PAFAH2, TM9SF3, TMEM67, MRPS16, ERCC3, HOXA4, MFAP4, ZNF281, AMMECR1L,
CYP2U1, ST3GAL6, CRADD, SPRR4, PIP4K2B, TMSB15B, POLG, L3HYPDH, KCNMB4, ZNF665, UBOX5, NUAK1, ALG1, MTFR2, WNK2, SLC9B2, SNX8, SULT1A2, NDUFS1, THAP6, CNGA3, ADPRS, CAMKK1, PROSER3, HPDL,
PUM1, PALD1, LRRC34, FAM13B, KLK2, PRPF38A, MCAT, VNN2, BBS2, CCDC24, GGA2, CYB5R2, TNK2, SPAG7, TRBV5-1, UROS, IGFBP3, WIPF1, NARF, CTTNBP2, HEATR5B, CPNE4, TLE4, CST4, KRTAP5-10,
PRADC1, IGF2BP3, TMEM14A, NET1, HYKK, MITF, USP48, ARHGAP26, TNFRSF14, CCDC18, ACVR1C, YARS2, DOP1B, NT5DC4, C1QTNF12, MECP2, TOX, TRAK2, DAD1, FGD6, SPATA2L, LIPA, HYAL2, PLEKHF1, EMC7,
MIB1, STX17, APCDD1, TESMIN, PARP16, POPDC2, CDK20, PI16, IFT140, ZNF615, RAB17, CTSD, SDHA, ZNF521, CGNL1, MEIS2, ERFL, HMMR, SNAPC5, NFKBIB, PALS2, SPTAN1, NOMO1, KBTBD3, STK26,
DCLRE1C, LIMD1, GORASP1, BOD1, SACK1A, RASA3, TUBB2A, FAM161A, GOPC, SPIB, CORO7-PAM16, LUC7L, TRPT1, SAMD5, RTL10, TRDC, HNRNPU, SIX2, PLCD1, MTFMT, ZNF224, RHOB, LTBP2, RTKN, MISFA,
MARVELD3, BLVRA, SLC16A2, FBXO27, DONSON, AOPEP, BMP4, FAABTP, PENK, BAG3, NEMF, ALS2CL, ENTPD4, TTYH1, PTPN5, LSM5, PPP2R5B, CTPS1, ZNF121, JPT1, UBA6, KAT6A, ZNF570, GPM6B, TCEA3,
GPSM3, FGFR4, CLEC19A, NKRF, KCNN4, PRUNE1, CCM2L, SNX2, SCRIB, RMDN2, KIF2C, ABHD5, MAPK8IP1, TRMT1, ELAVL2, MRM1, CRB3, SLC35H1, PTGER4, AATF, VAMP2, TMEM59L, RAP1GAP2, GPR21, ANO2,
ASPHD1, CIMIP5, ATP2B2, MGP, MS4A3, INPP1, EHD4, VNN1, SLC7A11, PRM3, DNAH3, LDLRAD2, ZNG1E, LSM3, DBP, DIAPH2, NRARP, TMLHE, BTAF1, CD320, SASH3, ARHGAP31, SAXO6, C12orf60, TTC23L,
PRMT9, GNAI2, MRPL13, TLX3, TMT1B, MAPK8, ZFP36L2, CHMP5, SYS1-DBNDD2, ANKDD1B, TMEM272, CDKL3, FOXI2, CCR3, MBP, CORO1A, UBE2S, EXOC3L2, ABHD4, NFATC2, ELF2, PPP2R2B, FOSL1, PLB1, GZF1,
TUBA8, STOX1, DEXI, ANKRD29, RNASE11, YWHAE, GPN1, GABRQ, CATIP, GMCL1, SERPINE1, MMS19, ANGPTL8, BARX2, CFAP119, RBM42, EML4, ARHGEF10L, NUP188, SLC2A14, NOP10, ZNF513, RNF149, TPRN, REXO2,
TMPRSS4, PTPN18, IKZF1, LIPH, TRMT6, TRIM11, FRMPD1, COX7A2L, ZC3H12A, SLC31A2, RCOR3, TMC6, CCNY, DAXX, UBB, MMP11, CRKL, SNX33, SH3GLB1, FCN2, NRGN, APOA1, GALNT11, EID2, HIPK2,
MFRP, TLCD3A, MTR, BRINP3, IFT52, IGBP1, DNAJC28, PLPP3, VEZF1, SKA2, LCK, NTRK2, ZNF432, NUP50, ANKRD12, DCAF4, EPB41L2, UMAD1, URB1, ZFP57, GNG11, NUCB1, SELENOF, DACT2, SYNJ2BP-COX16,
PAMR1, GPC4, OAS1, SYNGR3, WDR45, FOXO1, DCC, CFAP61, PEAK3, RP2, AMOTL2, ITPRID2, HPS3, RAET1E, ZNF143, KCNJ10, DCTN3, ANKRD24, SLC34A3, KCNMA1, MZF1, SLC38A9, KPNA6, DPH7, TSPAN12,
KCNAB3, DGKZ, MAGEC3, SNRK, SS18L1, HFE, PER1, EBI3, HTRA1, RAPGEF6, MRPS17, NDUFB4, FREM2, CNTNAP2, SMOC2, C8orf74, ORC1, VWA3A, ARHGAP27, ADD1, NPR1, COX18, PACSIN3, AEBP2, FBXO36,
TBC1D7, EFCAB13, ZNF527, SYN1, ASAH1, CXorf38, TP53BP2, DNAJB13, ADAMTS9, TADA2B, DOCK1, ASPG, LYRM9, POLR2A, DUSP15, SPATA22, ARPIN-AP3S2, PGAP3, UCHL1, ATG4B, GNAT2, KRT13, CACNA1I, CD47, GPRIN2,
PROCA1, PHGR1, KIF21A, SLC25A37, MISO1, PDZD4, ANKRD27, SPIDR, PROS1, NPR3, RPL6, SALL1, SURF1, GSX2, SOS2, XRCC3, PLIN2, CPA4, ZNF107, ZFYVE1, MYOF, B3GNT6, KIF3A, KIFC2, CBX5,
NRIP1, PYGO2, IGFBP6, OTULIN, ZBTB25, NTNG1, SLC22A31, BPTF, KIF2A, TOMM5, SLC30A7, CYB561D2, ASL, DDX52, TPM2, CRACD, KIF17, NPRL2, SYT12, ZNF830, CLEC3B, XBP1, GASK1A, HEY2, TLR6,
CFAP97D1, ACOT13, CD2AP, ARPC2, KIRREL3, BDKRB2, ATP2A3, LIG1, PRSS35, SLC8A2, ILF3, FGGY, PC, MYADM, PNPLA8, SP140L, PLCD3, CTTN, ANXA5, UBL7, MYH7B, RAD1, PSTPIP1, GIGYF2, SLC25A1,
IFNL1, ODC1, ULBP1, TBR1, MRPL21, NXF1, ZFP36, CEP290, ZNF213, KCNQ1, TDP2, PARP2, PTPN12, PRKAR1A, GNB1, IFT38, FXYD2, CEP104, ZNF321P, ABHD10, RFC3, CYP2W1, ATP6V1G2, SEC24C, PCID2,
AMTN, NAIF1, ZNF565, AKIRIN2, DOCK6, PIEZO1, NUP133, GRM4, TUBA1A, TRIB1, TRAV22, DLX1, ALMS1, DPY19L3, NR2E3, ANXA6, SENP3-EIF4A1, RSPO2, GTF2I, GBA2, PLEKHM2, TREX2, LTBP1, R3HDM4, TINAGL1,
CEACAM5, ZZEF1, ERN1, S100A12, SLIT3, MRTFB, DPYS, FUT5, TEX2, PRX, GCFC2, CYB5R4, CARS2, RBM14, TTC1, REDIC1, INO80, PGK1, MDP1, COPG1, PSMA3, GALNT13, PPP1R42, KCNJ6, HSH2D,
XRCC6, ABCC4, KIF3C, HMBOX1, CD99, TPM4, MME, CXCL1, MED25, MDGA1, ANKRD53, PPP1R2B, GCDH, DAP3, TNS4, SLC19A3, SEMG2, NPC1L1, DGKG, LRRN4, SAV1, FEM1A, TMEM230, KIF27, RAET1L,
SLC7A4, PTPRN2, ZFP91-CNTF, SLC25A4, ZNF283, H2BC9, CEP63, FAM13C, MED12, CDKL1, HAS2, XRCC5, THAP1, NELFB, UBR4, ZC3H3, MGAT4A, A2M, PLSCR4, ZNF461, COG3, CFAP206, FAAP24, NFIC, U2AF1,
CSMD2, FERMT1, KCNB2, CD36, AGGF1, TPX2, TRIM5, APBB2, SHANK2, TNFAIP3, DLG4, YTHDF2, CCDC51, SYCP3, SOX18, ZKSCAN8, CYB5A, CX3CR1, EDDM3B, CHST10, SKIC2, TTLL9, ETV6, FCHSD1, PPP1R16B,
ATP6AP2, CPEB4, GTF2H4, ADSS1, SHQ1, FANCD2OS, NCMAP, SOCS7, RIOX1, FBXO7, PCARE, SLC35G2, SLC11A1, L1TD1, GPRC5C, PRCP, DCAF8, FAP, SVIP, PCDHB5, SLC35F6, COA6, SPATA32, TMEM218, HPF1,
GPC3, CALY, MEIOC, NPAS1, XYLT1, EFHB, SLC14A1, LGR6, PVALB, APLF, FOXN2, WDR18, SRPK3, GIT1, ADAM29, DTNA, MOSPD1, ZCCHC2, ALKBH1, TLL2, SPECC1L, TRIM7, TRIM63, FGFR1, FERRY3,
SLC7A9, EVX2, PRSS8, CCDC107, AP3M1, PGM5, CC2D2B, MAN2B2, SLC23A1, TIGD3, STAT5B, RAB29, FGF5, PROC, FBXO45, DOCK8, EIF5B, CLIP1, EDC3, SF3A1, RPL27, SAMD3, PSME3IP1, ADAMTS12, PSD3,
STIP1, MAPK4, KMT2E, DDX23, INHBB, CHFR, NTMT1, TUBB2B, C19orf53, MRPL20, ADI1, ANXA3, BCL6B, RUNDC1, RTL6, DSE, MVB12B, CEP44, RASGEF1C, CD200, RNF214, CINP, SP4, BHMT2, RAB14,
TMEM11, SEC23B, STIMATE-MUSTN1, LSM2, SH2D4A, MDH1B, IKZF3, APOC2, NAA35, ALG10B, OTP, TRAF3IP2, FAHD2A, MAPRE2, NREP, ASAP1, SLC41A1, SSR4, TAOK1, LRRC9, MRPS35, CERS6, COMMD5, PEX10, BPNT1,
ATP4B, BOLA3, KCTD14, HMGA1, BIK, ZNF691, UBLCP1, TICAM1, PEX16, SLC30A4, CROCC, ANKRD17, IER5L, SCAPER, MRFAP1L1, ERMAP, OTOP2, BDP1, SMYD4, TNFSF11, ID4, RCAN3, C19orf12, SOCS2, CRLS1,
GAA, YIF1B, KIF20B, TRGV5, SUV39H2, TPRKB, SELL, STAT2, ZNF721, PGPEP1, IGSF9B, GLIS2, MRPL11, NHEJ1, LARGE2, SMARCB1, PPWD1, RNF26, MYOCD, OR10G7, CELF1, ADCY6, FBXO31, STK16, NDUFAF6,
SLC2A11, CCDC28A-AS1, ZKSCAN5, DNAJB11, ZNF616, ADAMTSL3, BHLHE41, ACD, A4GALT, NIPSNAP3A, NIT2, CHRNB4, RIC8B, TAF7, FBLN2, MR1, PPP3CC, KIAA1328, GPRC5B, MED21, SIRT7, HEATR1, HMGCS2, CCDC86, PCYOX1,
ZFP30, CNPY2, DUSP6, VPS37B, GTF2H2C, INTS8, ABCB8, KCNK2, EPN3, SPATA6L, AVIL, OST4, HTT, KCNC4, TBX5, LINC02693, MPV17, GLYATL1, TULP4, KIF16B, DAPK2, MMP24, HSD17B6, PRR13, ARID3C,
CCDC17, MGST1, ZMYND11, CTNNA1, TMCO2, ABCG5, CHKB, DNPH1, SFT2D1, RAB36, SVOPL, EIF2B5, EMC9, PDK1, PRKCZ, TMEM154, F13B, NCOA6, VPS35L, EIF4E1B, ZNF394, AFAP1L1, RCOR2, ZFHX3, BRD4,
POLR3A, TEX261, SMPD1, TIMM13, CACNA1F, SENP8, TMEM200C, PLRG1, DAZAP2, NBPF3, DUSP19, SPSB2, TAX1BP3, FAM216A, DSCC1, SEMA3G, GTSF1L, TMEM62, C2orf42, TRIM22, STK36, ZNF844, TMEM107, NUDT13, EPB41L4A,
ALDH1B1, SELPLG, MSI1, PERM1, SETD7, TMEM256-PLSCR3, MEAF6, ANPEP, NAA38, SSUH2, NES, SAR1B, GRINA, ENDOV, WDR43, CNOT7, ELOVL7, DDAH2, SRRM1, PHOSPHO2, CAPRIN1, EXT1, TTC12, CFAP298, CFAP65,
SPMIP5, MEIOSIN, KLHL27, SNN, KCNJ3, TEX54, BCAR1, IGFN1, FKBP3, RHOD, KATNA1, OTOP3, MYO6, CHGB, BUB1B, ZNF48, TTF2, DERL2, PHF19, STARD10, ABHD16A, TRGV2, IPO13, IQCK, CILP,
UTS2B, COA1, MST1R, ASAP3, ARHGAP19, GPHRA, TBX6, NUP85, C3orf49, DISP2, MYO7A, ADGRL3, PLA2G2A, HSPB1, SEZ6, C3orf80, ACTN1, LAS1L, LTF, REPS1, FBLL1, ATF4, LARP4B, NQO2, STARD6,
DCAF1, MYBL2, TAF5L, CIMAP3, GOLT1A, LZTFL1, GLIPR2, SLC35C1, AAGAB, SORL1, GRAMD2A, EIF4H, IKZF5, HMGN5, NMU, RCN3, SLC36A1, AKAP1, ITFG1, STEAP3, NXN, TOP6BL, SLC25A19, PROKR1, ELP2,
PRDM2, DNAH7, SLC66A1, SLC6A15, IFT122, SLC38A11, MSRB2, ECI1, VPS45, PYY, GSR, TMEM25, CLDN9, UBXN7, RPL22, TMEM234, KCNMB2, FMO5, POU3F3, TBXAS1, PRKAA1, SOX17, CATSPERD, FHL2, ZBED5,
IZUMO2, XAGE2, SHROOM1, CNOT4, DYRK2, CZIB, PRR14L, NCCRP1, RHOBTB1, THYN1, TNFRSF6B, SLC38A6, PDIK1L, CLPB, GLIPR1L1, PRICKLE4, GTF3C3, PTPRG, ALDH7A1, OR13J1, PCNX3, ZNF669, MOB4, SFRP4, EIF2AK2,
ZCCHC10, TMEM101, FOXO4, DDX11, SIGLEC15, TMCO1, CHRM3, CPSF4, TRIM66, BRINP2, PALB2, ZNF790, TMEM64, MET, CTU2, COIL, EDEM1, FEN1, TARDBP, ZNF781, FAM216B, TRAP1, C2orf15, CKAP2L, IRAK1,
STXBP5, ATP6V1G2-DDX39B, DCLRE1B, SEC24D, SERTAD1, RNF13, HOXA5, DCANP1, OBSCN-AS1, TPMT, BATF3, FBXO2, LSS, ABCB1, LMX1B, NLRC4, PLEKHF2, SLC25A32, ZNF576, AP3D1, NCK1, CABP1, COX5B, NOD2, SF3B4,
ZNF780A, RTN4RL2, SPPL2C, SPG7, EPB41L4B, AKR1A1, KMT5B, CTXN2, TIMM29, TMEM186, ANKRD2, CCL26, RALGAPA2, GLTP, MSLN, HS3ST3A1, NIPSNAP1, WDR93, SCX, SOCS3, CIB1, TSHZ1, SPCS2, MAPDA, GRAP2,
SUMO1, PELP1, IKBIP, SCNN1D, PTPN1, RBMS3, UPK2, OC90, LASP1NB, PIGB, PRAC1, LRRN2, TNFRSF8, RAI2, SCD5, MATN3, ABHD1, ZNF552, SACK1H, RRAGA, PNPO, ANKS1A, LRRD1, MYT1L, ADAM22,
CCNQ, CIZ1, ERGIC2, XRRA1, OVCA2, TPCN1, KDM7A, PTTG1IP, CSNK1D, FRMPD4, HIPK3, DHRS3, PHYKPL, CEBPB, LZTS1, ADCY7, CNOT2, POLR2I, MNAT1, ANKK1, MMP9, NBPF19, SLC39A9, TSPAN7, HSP90B1,
ENY2, IL17RC, NUP54, SCGB1A1, EIF3E, NR2C1, REV1, INTS9, VPS8, GABPB2, MANBA, CUL5, NAA40, CARM1, AKT1, DET1, PRPF40A, PHKG2, EMID1, RAB9B, UQCC6, LYN, FAM161B, LRPAP1, GATA1,
TRAPPC11, DEPDC1B, ADAM33, ANKRD13A, SMC4, ATF5, BTG1, QTRT1, ADARB1, HPGD, SLC25A3, LIN28A, GPC5, PAQR7, BAIAP2L2, USP41P, MT2A, ZNF497, MGME1, GADL1, SND1, CRY1, CD55, AGMAT, RAB10,
CPSF6, CNTNAP5, MAGEE1, OTULINL, CRTC2, OPHN1, RIPK2, AAAS, PHC3, MIA, ARVCF, RNF130, RFX3, ERCC5, HUNK, SP7, PSMD6, GPNMB, ZNF829, CEP68, PHETA1, TMC8, HAND1, INSL4, RGS11,
MIOS, PKD2, NRBF2, ATP5MG, RPL17-C18orf32, PARD6B, FNDC10, GJD2, ZNF343, DISP1, YBX1, NATD1, NEIL3, TMSB15A, ARHGAP42, LCN15, SYT7, B3GAT1, SLC8A3, ANKFY1, HMGN1, PIK3CD, FUT3, NTF3, IRX6,
CES3, PLEKHA5, BSDC1, VOPP1, PIDD1, LYPLAL1, CABLES2, RBBP5, BARX1, RPS6KA4, SMIM5, SLC26A4, PXT1, NOVA1, HDHD2, ADGRE3, UFSP1, MTF2, ETV1, FGF12, EMC8, RPS15, TMEM127, TPBGL, PHYHIP,
SLC41A3, EDDM13, ZNF821, POLR3H, IFI35, B4GALT4, RAB34, CTC1, PUSL1, TMOD3, FGD3, PDZK1IP1, EFEMP2, ACAP3, NEK1, MDGA2, GFI1B, MUC17, COL26A1, ARK2N, CAV2, PRCC, BEX5, CTSH, AKAP11,
PDCD6, PISD, APBA3, BDH1, SLC45A2, BGN, ALCAM, ENPP2, GRM7, TEX44, RXFP3, ZNF3, PHETA2, ASAH2B, CAAP1, AMD1, UXS1, ZNF532, ATP6V0B, NOMO2, CACNA2D1, ALDH3A2, MS4A15, SATB2, BCDIN3D,
EHBP1L1, CHTF8, BSN, RGS7BP, PLPP7, CENPN, SYNE2, ZFP37, SGCE, SLC7A8, SNX17, HLF, SIGLEC1, CLIP4, SMIM15, EPS8L2, OTUD7B, YIPF4, NUDT22, TAF11, ENO2, DMBT1, RARB, MFAP3, GLT8D1,
NADSYN1, C1orf174, SLC50A1, FNIP1, CTNNA2, CTDP1, RPP38, PHF5A, BLVRB, ABCC2, PKN2, KNDC1, PSMG4, VPS28, TMEM184B, TSC22D1, CYBC1, MAMSTR, TIGAR, NOP56, PPFIBP1, UMODL1, DARS1, DLD, RAB21,
HPCAL1, MYCBPAP, PRRT3, TET2, HERC3, CAMK1D, SNX5, WAPL, RFT1, ATF6, RPS21, ABHD18, SSC4D, RITA1, ZNF71, TLCD2, TMEM243, PAAF1, EQTN, SKOR1, ATP8A2, ASF1A, TOM1L2, SOS1, ZFYVE19,
NUDT11, MYH11, MOV10, PAOX, PRKAG3, ABCC5, DMXL2, DNAJC1, PLCL2, HNRNPR, WDR74, TMEM132B, CEACAM6, TIMM50, RINT1, MAK, CHST3, KCNH7, MLC1, ALX4, C8orf82, ST3GAL5, KCP, DNAJB12, EIF3D,
HBP1, SLC35G1, RAB2A, SDK2, DECR1, RDH10, MMRN2, CRYBA2, SEC61B, SRCAP, FUT4, CCT5, XPC, CEND1, GNL2, FAM178B, DDX31, TXNDC17, GET3, HASPIN, RELB, STPG4, SMAD6, IFNLR1, KIAA1958,
EARS2, CAPZA2, RPL12, GLUD2, RBKS, RAD51AP1, MEX3B, UGT2B7, SHC2, DNASE1, PIGY, GRAMD1B, ARHGAP40, IFT56, DMAC2, CHRAC1, PIK3R4, UBXN2A, NXPE3, UBE3D, TMEM265, UCP3, NCF4, HROB, TMEM182,
GPKOW, FAM120C, CCDC200, IMPG1, UCHL5, USP36, GLRA3, RPAP1, ZNF682, MPHOSPH6, ATP1B3, ZNF229, RNF145, ZNF419, TRPA1, ZNF587B, NNMT, MMP7, PLSCR1, MBD3L1, GABPB1, COPG2, MMACHC, VWA1, RBBP8,
URGCP, FXYD7, CMTM3, PROX1, NOL12, CCDC121, CD80, KRT9, WDR55, RPL37, API5, PLEKHA7, TNIP2, FOSB, ZNF319, TVP23C, HNRNPUL1, GATA5, WIPF2, OR2AT4, RTBDN, CWC25, SH3BP5, C4orf54, TTC31,
USP4, GSAP, HES4, USP8, CCNJL, SLC48A1, TTC36, SCNN1A, DEF8, LARP6, PIGU, MORC3, TFF3, TOPORS, ZFX, TAF1, FBXL19, DENND2B, NAGS, MAGEC1, TBPL1, SEC22A, BOC, RHOBTB2, ATAD3B,
CSTA, GAB1, NFX1, GRIP2, COG5, SYMPK, GSTZ1, ACAT2, ZNF488, PRR15, TRAPPC5, RDH14, SOCS5, PWP1, WDR90, GDF11, CAPN11, CPAMD8, NHSL1, DHRS7B, SMIM2, RBMX2, ECHDC3, RCCD1, ARHGEF2,
GYS1, BLTP2, EDN1, MPZL3, MESD, SLCO5A1, TFCP2, CDK2AP2, GPX4, KRTAP4-8, SELENOS, SEPTIN9, CUL9, CYREN, DNAJC25, CHURC1, SLC6A7, TAF1A, TKT, DDX59, HPCA, TMUB2, RCAN2, TMTC1, FKBPL,
GPCPD1, ZDHHC17, OR4F15, HSPBP1, YWHAZ, BNIP1, CUEDC1, LPIN1, SLC1A4, P3H1, DLGAP5, SCN5A, KLRC2, GALNT14, GFY, RAB42, NT5C, USPL1, CTPS2, KRABD3, NSMCE3, ARHGAP44, ZFAND1, YBX3, SLC25A51,
SMIM36, NKAIN3, ZSWIM1, DCAKD, LYSMD3, FOXQ1, ARHGAP6, BICRAL, C1QTNF8, ACVR2A, SHD, DDX39B, CCDC106, DBN1, PLEKHH3, TMIGD2, DNM1, PAWR, BCL2, ZNF362, SPTLC2, PARP15, CALCR, CSGALNACT2, CAPZA1,
LMO4, SKP1, CHSY1, BST2, GALNT3, DNAH8, PYDC1, TMEM8B, TLCD3B, IGF1, APOC1, CDC45, SLC2A9, EXTL2, BCL7B, CWH43, ACACA, TAF10, IFFO1, LIAT1, SLC39A13, CLCN6, ELOA, LRRC41, NCAPH,
COPS4, CHRNA5, EPRS1, STX19, MRPS14, OXT, CD22, IL18R1, MYD88, RANBP9, SGTB, NTN4, SPSB1, PRDM15, SPAG17, ORMDL3, FLACC1, ACTA2, FUS, TUBA1C, ANKRD60, ZCCHC17, HTR1E, C2CD2L, IL7R,
NSA2, PLXNB3, BLNK, SHOC2, NT5E, RARA, RSRP1, CLPX, SLC25A53, MAP4K2, RARRES1, PIGS, RNF121, CKB, ZNF557, PCLAF, KIF6, KBTBD6, KREMEN1, IFNAR2, APEX2, SFMBT1, RNF152, CDC40, DHODH,
COX7B, BCL10, MAGEH1, FOXA1, MPP3, CNBD1, SLC46A1, RRP36, SAP30L, NPEPPS, LCN12, SLC75A1, MAGI2, TMEM50B, TMEM74B, ZNF223, ARL13B, INTS6, ZNF511, VMA22, LLPH, FAM149B1, FRMPD2, WDR64, SHKBP1,
PLPP2, NCALD, EVI2A, SMARCA1, NABP1, SMIM26, GMNN, CLDN20, LAMTOR1, PPP1R3C, FKSG59, WIF1, ETFBKMT, NHP2, DPH1, MCM9, SIRAL2, LAPTM5, DTL, RNF103, TGFBRAP1, COPB2, PRLR, CPNE5, GFOD2,
ATP8B3, GPT2, KCNA7, ARHGAP29, LRRC73, ELOVL3, CCNDBP1, ESPN, RPS6KL1, DRC10, AGK, MAGED1, IFI30, PRELP, ZNF140, DZIP1L, COX7C, MICOS13, PARP4, KIZ, ARL5C, ASB9, FN1, HDAC11, PDE7A,
ANKRD65, PTPDC1, SEC31B, MROH8, PEX39, APOBEC4, DDX42, TBC1D22A, CITED2, POLE2, MCTP1, APH1A, ZNF697, SLC35D3, FAM43A, TMPRSS2, TGS1, MARCHF2, HNRNPC, ZNF551, MT-CO1, PPP3R1, KIF12, ART3, KRT5,
MAEA, PIGQ, BRDT, ME1, TMEM210, FILIP1L, ZNF585B, KDELR3, RGP1, PPP5C, PLA2G15, RAET1G, ZBTB8A, AHCY, GSDMB, ATP6V1B1, DENND4B, COQ8A, IGSF21, LHFPL5, CPT2, ZNF738, AP4B1, NFIL3, STARD13,
RAPGEF5, NDUFAF3, PLXNA4, REXO4, WDR48, TMEM200B, SP5, ESRRG, DYRK1A, GPER1, CACNA2D2, SERPINA12, HIP1, EIF4E2, FDXACB1, FOXP4, SMAD3, RNASEL, UBE2W, TMEM47, ZC3H12C, USE1, DMPK, KIAA0930, SCCPDH,
ANAPC10, MNS1, RD3, CLTB, PMEL, B4GALT1, RRAS, TMEM217, RAB5A, ME3, INIP, RNF217, UPK3BL1, CRABP1, NSUN6, WBP1L, ABCG2, ISM1, BOLA1, CARD10, FAS, SLC25A30, TMEM128, PLEKHO1, TCAF2C,
CHMP4A, SYNGR4, CCAR1, C9orf85, PDE11A, JAG1, ATPAF1, KANSL1, ARMC2, CDC42BPA, FICD, MAU2, STUM, ZNF594, PSMA6, EXOC5, KANK1, TNXB, RPL23, CEMIP, CFAP36, BOD1L1, ARL6IP5, NAGLU, C1S,
TIMM21, OLIG1, MLN, DLST, PCDHB12, STK11, TMF1, S100A7A, TSLIG3B, BTBD17, PTGS1, ATP6V0E1, TMEM258, ATP13A3, ZBTB7C, EEF1A2, CKAP5, CSTF2, PAAT, RTTN, PLAGL1, SVBP, A2ML1, MLEC, SOX2,
POLR1H, SLC26A2, OSTF1, RGS2, HCN4, HEBP1, RACK1, ZDHHC12, HOXC5, SUPT5H, C16orf89, SNRPE, MINDY2, CDC42EP3, TEKT3, TSPAN33, TNP1, ISG15, AMY2B, TCF25, NONO, ZAR1L, CACFD1, WNT7A, CIMIP4,
PGAP1, CNPY4, CHUK, SCRT1, SAP130, CDK1, SS18L2, RRP7A, TMEM239, KDM8, SH3GL2, MAGEA12, CHST8, PGAP4, S100A10, CST9L, C11orf68, PGD, CXXC1, FRMD3, ZNF804B, GJA3, NAAA, ZNF85, RPRM,
ZMPSTE24, RILPL2, HMOX2, SEL1L3, SREBF2, PARP3, PARL, OGDH, CCDC138, SEC16B, THNSL1, NBPF1, ARHGAP24, MIER2, MACROD2, SLITRK2, RECQL, LHFPL6, POLRMT, STPG1, ACSF2, PIGZ, PHLPP1, GAPDH, MBTD1,
EGF, UPRT, ERLIN1, ATP5F1D, GPR152, HMG20A, SAFB, GMPPA, TMBIM4, SLC25A17, UGP2, TIMM10B, SF3B3, RBM4, NANOS1, NSG2, UCK2, TRIT1, PIGG, S100A13, FAT4, EPN1, RAB15, RTF1, LRRC27,
LIX1L, MC2R, RYR2, CYSRT1, GLRX5, CCBE1, ZNF792, RCHY1, OR2T10, PRKDC, MAP1LC3B2, MBLAC2, PRDM14, SIN3A, GID4, TOGARAM1, RAMP1, DUOXA1, ZNF559, TRUB1, HMGCR, PRDM11, UBR3, MYBBP1A, LBH,
ACAD10, SIM2, KCND1, CEP57, SNF8, ZNF233, JOSD1, FAM184B, CYB5D1, FOXA3, THEM6, COL1A1, WSB1, DUSP14, DDX1, SCN1B, NR3C2, GREB1L, SHTN1, SRPK2, ZNF181, LRP2, GRIN2D, PKM, SMIM7,
TUBA4A, CFAP144, ITGA4, LRRN1, MAGIX, CDC25B, KNTC1, MAP1S, FAM227A, MYDGF, CHKA, ZDHHC1, CYTH4, HES5, PDE7B, RLBP1, CHI3L2, UPK3B, SLC26A6, IMMT, INPPL1, ETV7, RAD18, SCARB2, SRP9,
ACSM3, PPP1R9A, RPN1, ZNF91, PLAC8, ACER2, EFNA2, RASA4, GGA1, EDEM3, RPUSD3, PGRMC1, CALR3, CHTF18, CCDC66, SETD6, SLC39A14, CCNH, NAGA, TSNAX-DISC1, ZNF251, CAVIN3, C14orf93, CHRND, CEP78,
THSD1, CD300LB, HYAL4, ANKRD31, MYO15B, CILP2, RPL32, FLOT2, ZNF860, RBP3, ZNF426, KLHDC2, XPNPEP3, POMT2, ELP3, NAA20, OLA1, TRAPPC6A, CUX1, CDC73, SPRTN, GAD1, COL13A1, BEST2, GSE1,
SLC35A3, NANP, PEX5, SLX9, UGT1A6, CASTOR2, LYPD5, ACOT6, DCLK1, ARMC12, NDUFS2, KLC1, MMAB, KCNH1, CCNL1, ECE2, FHOD3, ZNF546, SUOX, SEMA3C, POLR2B, AMMECR1, TUBG1, ZNHIT3, RIDA,
GTF2F2, NIPA2, CPN2, TRANK1, DNAJB2, SERPINE2, NUDT1, SHCBP1L, IGKV6-21, ANKRD35, SLFN5, MSH4, DUSP1, PUM3, COPB1, RIC1, MPC2, ADPRHL1, FMN1, TRIM16L, VWDE, GARIN5B, FEZ2, DRC1, URM1,
DUSP2, PPP1R21, USF3, RASAL3, MARCHF11, ZC3HAV1L, CEL, EIF2A, BACH1, ADAM19, DUSP8, LYSET, RASD2, CYC1, LRP12, SLC25A26, WIPF3, APOL2, KIF26B, NIPAL3, ICAM2, RNF223, CKLF, SLC6A17, FBXL5,
ANKEF1, AVL9, PCBP1, LONP1, ARHGAP39, GNG5, HR, NDUFV2, KAZN, FRYL, CRIPT, ARL6IP1, ALKAL1, PPP4R4, GCLC, CASP2, MIDEAS, AADACL3, ARMCX1, NKAIN1, CSTF1, SYNE1, PIP4K2C, NPC1, CHRNA4,
ZNF44, ATP5MC1, SELENBP1, BIVM-ERCC5, CEP295, CLLU1-AS1, PLA2G2F, CDYL, MRPS30, CARD14, BTBD7, HDC, ZFP36L1, ATP5PD, SLIRP-OT1, MINDY4, CCDC154, TEAD2, CSMD3, ACOT4, ZBTB42, ISL1, ARFGAP2, NPAT, NEURL4,
SFN, SSRP1, TMEM245, RSL1D1, TENT2, RDH16, SLC16A1, SYNPO2, ALDH1A3, SEC62, CCDC183, CENATAC, TNFAIP8, SLC49A4, LAP3, YEATS2, TXNL1, POLR1D, CCNA1, RICTOR, FANK1, DOCK7, EVC2, C9, DCUN1D3,
FGF1, TSNAX, CDH26, ITPKC, COLGALT1, ABI2, TEX10, CHM, DGKH, PATL1, CAPRIN2, PDE4C, SDK1, PDK4, NBL1, ZNF540, DENND3, TEX47, ENDOG, RAP2B, RHOU, CERKL, CDKN2B, MRPS34, NFATC2IP,
CISD2, CLK3, ZNF749, OLFML1, ATG9A, APOBEC3D, GCH1, PPP1CC, DLEU7, SENP2, UBE2D3, TUT4, EFHD1, HSPG2, BEX2, GARS1, PDE4A, ASIC4, CDC42BPB, AHCYL2, P2RY8, ARHGEF28, ZNF713, IL21R, PLEKHG4,
U2SURP, DCP1A, SEC63, PPP4R2, TRAPPC12, DDX25, MAG, KRT6A, PDE2A, HHATL, RAB25, ECHDC1, ADIRF, TMEM209, VEGFB, DNAJA2, FAM171A1, ENTPD1, ATP9B, IGLL1, SLC15A2, ATPAF2, PLA2G4B, EXOSC5, PGBD4,
MPHOSPH9, ZNF354B, RASSF5, EIF4G1, CLHC1, SUN3, CIB2, LRRC52, CTNNB1, LONP2, VCL, ARHGAP11A, UNC5D, SUSD4, NASP, PHF24, CTNS, EFCAB7, NRSN2, GPD1, AOX1, COMMD9, CFAP221, SF3B2, GRM1,
C1orf122, GPAT4, ILKAP, MLLT10, FCMR, SLC30A6, TAPBP, STXBP5L, CBARP, MTSS1, MKX, PTGR2, CEP112, FAM151B, C1orf226, F5, MAP7, ORAI3, EVC, SAMD11, CELA3B, NIBAN2, OXNAD1, B3GLCT, SLC38A12,
SRSF11, BASP1, ZBED8L, HDAC1, RTP4, FADS1, UBASH3B, RAB26, ATP5F1A, SPMIP10, PRKG1, ZNG1C, TMEM151B, DMD, KIAA1217, SSBP2, FAM169BP, EMP1, INPP5D, SLIRP, SCARF2, IKBKG, USP47, RPRD1A, TTC38,
RAD51C, CAPZA3, PLEKHA3, CST2, ELANE, CDK11B, TP53, DNAJB4, VPS13D, SAMD9, ASNSD1, TSPYL4, DNM3, PLOD1, PARP9, RABAC1, ZNF398, FOXRED1, OLIG3, SNTA1, C20orf96, CCNF, HMX1, UNC50, YIPF1,
SFMBT2, ZIC1, SYT2, ADGRG2, ZBTB33, GUSB, EIF4ENIF1, PNPLA6, SLC2A8, PTPRU, MROH7, SYCN, PLIN4, KDELR1, KLK10, MRPL16, EFNB3, AHCTF1, SRRD, SKI, ABHD2, YPEL4, PPP2R1B, ZNF333, ADH5,
UGT3A2, ZNF622, HSPA12A, SF3A2, CNRIP1, PRXL2B, CLPTM1, MRM2, KBTBD2, BMP2K, CXCL3, ACTA1, EDNRA, ERVMER34-1, LAMB1, LMNB1, C4orf51, GFM2, ANP32B, LCN10, FGF10, MAOB, MEX3D, ZNF211, BIRC6,
SLC27A1, PRR7, RAB33B, AMN1, TEX22, IL24, GPR3, PABPN1, PLEKHS1, DAPK1, PHB2, TYMP, IDH2, CFD, PPP6R1, HSBP1L1, PCSK2, GCN1, MYO1H, PIP5K1B, SMG9, CDCA7, CCL20, ISYNA1, NHSL3,
CDC34, INPP5E, THBS2, ASH1L, KLK4, KIF1A, TMEM60, DERPC, SCGB1D2, SMARCC2, ZC3H11D, MICOS10, GADD45GIP1, CES4A, SKAP1, CCDC180, ASTN2, RASGRF2, SH3RF3, PDE3A, ABCF2, LRP8, TACC3, AIMP1, LATS1,
CARMIL3, GNPTG, ADGB, GULP1, LOC102724159, NDUFB1, TPST2, ZDHHC23, RNF31, TNFRSF10A, TTC8, SIX1, ANKRD54, SPATA4, TEF, TMEM179B, ASB3, TPP2, VTI1A, SNIP1, TTC13, ACAD9, CNIH4, TRAF4, KDELR2,
RBP1, PPP1R12B, DYNC1H1, MED4, FOXI1, ARHGEF7, SLC15A3, SPEF2, GPRASP3, PANX1, GNG3, RAB5B, CMC1, PDGFRA, NUCKS1, ABCB9, GRIN1, RHBDL1, RBPMS2, C19orf33, BTC, PPP1R1C, STK33, MC3R, ZNF569,
FABP12, NTPCR, ZNF436, COPS5, ABHD17C, ZNF92, PIF1, CENPL, TMEM266, MT-ND3, ZNF566, C15orf40, TMEM269, KLHL30, VEGFA, HDGFL2, RPL23A, FEZ1, ZC3H14, RPS25, CDK4, XPO7, CA14, PHF6, GLYATL2,
CDC42SE2, TRIM67, C19orf84, DNAH9, CCNG2, ARHGEF6, CSRP1, HDDC2, SLC25A12, SERPINB2, SWSAP1, AP4M1, MYBPC1, LLGL2, UCKL1, TRIM71, PRKCI, TRAF1, NUDT16L1, IMMP1L, ACIN1, DCTN1, RASD1, FHAD1, KCNT2,
NECTIN4, TMC5, PSPC1, ANKH, COA8, FER, RPL41, ERG, PRPS2, CAPN9, EMILIN1, CCDC142, HSD17B11, SLC25A46, HOXC6, FGF3, FAM9B, TREML1, POU3F2, QPCTL, PRR18, ST7L, ZNF84, CCND3, SLC4A11,
EHD3, RPL13A, TVP23A, PLCD4, DPEP3, PBX2, TMUB1, SLC6A9, EPB41, LNPEP, CDK17, BUD23, CERS5, TMEM263, RAB43, ANKMY2, CRAMP1, WFDC8, ABCG1, DOLPP1, WBP2NL, TSG101, RPL24, PRSS22, PLAG1
